Set: former
Species: Homo sapiens
Database: Harmonizome dataset GeneRIF Biological Term Annotations
Set type: biological term
Association: gene-biological term associations from literature-supported statements describing functions of genes
Measurement: association by literature curation

Genes (77):
EZH2 APOA1 IGF1 AGTR1 SIRT2 XRCC1 ATF4 CHRNA4 MKI67 SLC22A11 HLA-DRB1 ACTR3 CETP OPRM1 VWF TNFRSF11B SLC2A9 TPH1 FOXP3 PLD1 ERCC4 CCL2 NPHS2 RYR2 GHR
TERF2 CAMSAP2 GRIN2C B3GAT1 BRAF POU5F1 HLA-E STAT1 TNFSF11 KRT15 JAG1 KRAS MFN2 HBA1 DAZ1 HLA-DQB1 GC TGFB1 ABCA1 DAZAP1 BST2 CRHR1 HLA-B EGFR TP63
BRCA1 VCP MAPK1 MIR128-1 GSTM1 IVD HNF4A ACE CD1E ACTR2 FOXP1 TSG101 MIR101-1 FTO CRP MFN1 CHST14 CEBPB CDKN2A TNFRSF11A PRKN GSTT1 TERT CREB1 CDO1
FGF2 SLC7A5
